Organism: Homo sapiens
Source: Harmonizome dataset DisGeNET Gene-Disease Associations
Set type: disease
Association: gene-disease associations curated from genetic association studies
Measurement: genetic association by data aggregation from genome-wide association and other genetic association studies

Genes (15):
APC, NFKB1, PTGDR2, TLR7, CXCL8, KLRC4-KLRK1, TFDP2, IL17A, IL15, VDR, POSTN, JAK3, KLRK1, CXCL10, STAT5A

Gene set: Bronchiolitis, Viral
Link: https://www.disgenet.org/browser/0/1/0/C0006274
